intermediate stratum of LPrP
Mus musculus, Enrichr library Allen Brain Atlas

Set type: genes expressed above or below the brain average in a brain structure
Resource: http://www.brain-map.org/

Up-regulated or higher (301):
Aacs, Abl1, Abtb1, Acbd6, Aco1, Actl6b, Actr2, Acvrl1, Adam10, Adora2a, Adora2b, Aff3, Afg1l, Aga, Ager, Akap1, Akap6, Akirin1, Aldh1b1, Alg6, Alkbh8, Amfr, Ankra2, Ankrd13c, Ap1g1,
Ap3s1, Arhgap25, Armc8, Asah1, Ash1l, Atoh8, Atxn1, Atxn7l3b, B3galt2, B3gat2, B3gnt2, B4galt3, B4galt6, Bace1, Bak1, Blnk, Bmp3, Bmp8a, Brd7, C10ORF90, C12ORF71, C5ORF52, Ca12, Cacna1b, Ca3,
Cask, Casp3, Cav2, Ccdc59, Ccdc81, Cckbr, CCL21, Ccn2, Cdipt, Cdk15, Chmp1a, Chmp1b, Chrnd, Chst11, Chsy3, Cldn17, Clic5, Clspn, Cnpy4, Coch, Col24a1, Col4a1, Cpa5, Cpsf3, Csnk2a1,
Ctnna1, Cwc22, Cwh43, Cyld, D130043K22Rik, Dab2ip, Dach1, Ddx19b, Dedd, Disc1, Dkk2, Dlgap3, Dnttip2, Dok5, Dolpp1, Drd1, Dus4l, Dusp3, Dut, E2f3, Efna1, Eipr1, Entpd1, Epn2, Fam120c,
Fbxl3, Fli1, Foxo3, Fras1, Galnt14, Galnt2, Gas2l3, Gbp5, Gcnt2, Gfra2, Gimap8, Gnal, Gnao1, Gnb4, Gng2, Gpd2, Gpr155, Gpr6, Gprin3, Grm3, Grpr, Gxylt2, Hace1, Hmgcr, Hoxc11,
Hs3st2, Htr2a, Ier3, Ifnk, Ift56, Igsf21, Ilf2, Ino80, Insig2, Insyn2a, Islr2, Itga7, Ivns1abp, Kat2a, Elk3, Kcnk2, Kctd10, Kctd11, KIAA1462, Kremen1, Krt80, Lag3, Leng9, Lgals12, Lins1,
Lnx1, Lpcat3, Lpl, Lrfn2, Lrriq1, Lrrk2, Lsm14b, Luzp2, Lxn, Man2b1, Mbd3, Meaf6, Megf8, Mindy4, Mmadhc, Mpdu1, Mrpl44, Mtpn, Nagk, Nanos2, Ndst1, Ndufc2, Necab2, Nfat5, Npepl1,
Nudcd3, Nudt14, Ocrl, Oprk1, OR7C1, Osbp, P4ha1, P4ha3, Pde7b, Pdgfa, Pdia5, Pdlim1, Pdrg1, Phax, Pik3r1, Pik3r5, Pkd1l1, Pkdrej, Pkn1, Plk4, Plod2, Pnrc1, Polr1d, Polr2k, Polr3h,
Pon3, Pou2f2, Pou5f2, Ppan, Ppfia3, Ppid, Ppp1ca, Ppp1r35, Ppp6c, Prkag2, Prkci, Prpf39, Prph2, Prss12, Psmd7, Ptgs1, Ptpru, Pyy, Rab26, Rab7, Ralbp1, Rarb, Rasd2, Rasgrp2, Rcan1,
Rgs9, Riok3, Riox2, Rnf130, Rnf138, Rnf151, Rock2, Rom1, Rps6ka5, Rufy4, Runx3, Rxfp1, Samd4b, Satb2, Scn11a, Sdk1, Sdk2, Sel1l, Selplg, Sema4f, Serinc2, Serpina9, Sh3gl3, Shb, Slc25a14,
Slc25a44, Slc35a5, Slc44a2, Slitrk5, Spire1, Add1, Srebf2, Srr, Ssbp3, Ssh1, St14, St3gal1, Stac2, Stk26, Syt12, Tacr1, Tbrg1, Tctn3, Tent2, Terf2ip, Thoc3, Tle4, Tmem11, Tmem247, Tnr,
Top2b, Tpd52, Traf4, Trp53inp1, Ttc7, Txndc15, Tyrobp, Usp10, Utp25, Utp4, Vps53, Vps8, Wdr4, Wnt10a, Wsb2, Xkr7, Ypel3, Ythdc1, Ywhab, Zc3h14, Zfp281, Zfp366, Zfp637, Zfp697, Zfp830,
Zswim6

Down-regulated or lower (300):
Gucy2f, Sntb1, Carmil3, Il13ra1, Pdik1l, Smc1a, Tmem106c, Efemp2, Odf1, Prrx2, Cyp26a1, Foxl1, G6pdx, Plg, C1qb, Sil1, Mc3r, Hemk1, Caprin2, Aqp4, Prpsap2, Avil, Il17rc, Slc36a4, Usp40,
Amigo2, Mageh1, Ccdc180, C1ql2, Steap2, Tspan4, Cfd, Wnt6, Cbln4, Apeh, Il27ra, Glra1, Slc2a4, Agtr2, Cubn, Sfrp2, Frrs1, Odad1, Maoa, Mtm1, Hmga1, Rnf152, Tmx1, Cachd1, Masp2,
Grhpr, Slc11a2, Pou2af3, Prss36, Fchsd2, Suv39h2, Mxra8, Tead1, Clrn3, Vpreb3, Mier1, Rnf170, Sectm1b, Hopx, Ttc34, Ciao1, Syce2, Cd3g, Tmem41a, Pigg, Pcyt1a, Cln6, Fam124b, C16ORF54, Wnt2b,
Kcnh8, Kcnj8, Gjd4, Pla2g7, Serpind1, Slc29a4, Mfsd2a, Cpt1a, Adgre5, Rtel1, Scn7a, Lrig1, Nrf1, Fbxl13, Lgals3bp, Noxo1, Cdh3, Hyls1, Stx18, Gfral, Izumo3, Amy2b, Tpra1, Csrp2, Yars1,
Sytl3, Glud1, Shd, Cdhr2, Hdc, Tmem239, Gba1, C11ORF70, P2rx5, Kcnj16, Tie1, Itga2, Pafah1b3, Rarres2, Mgmt, Crlf2, Pmp22, Ptger1, Mogat1, Crebl2, Antkmt, Dpt, Wdr31, Klk6, Kndc1,
Pigt, Plce1, Dennd1b, Ahcyl2, Cgn, Crygn, Prr5l, Ugt3a1, Arrdc1, Odf4, Gcsh, Pkd2l1, Igf2, Slc34a1, Ildr1, Hal, Gprin2, ZNF566, Mfsd6l, Icmt, Upk1b, Phf20, Ppox, Lhx5, Pcnx3,
Zfp608, Dync2h1, Plekha8, Rnf115, Mrap2, Lmbr1l, Laptm4a, Tube1, Smtn, Slc25a34, Pla2g12a, Hormad1, Ccdc18, N4bp2, Zxdc, Mrps11, Cmtm8, Ddx55, Agtrap, Dlk1, Arpc2, Pofut2, Zfp30, Fam89b, Glrx5,
Ttc4, Gast, Gpc5, Klhl1, Ptprcap, Nhlrc1, Ces4a, Pappa2, Tspan8, Cp, Nubpl, Ndor1, Cxcl5, Trim28, Kctd8, Serpinf1, C17ORF50, Adpgk, Cd83, Pcsk4, C21ORF62, Kcne3, Hcrtr1, Muc6, Ctif,
Nol7, Pbxip1, Spink8, Rassf4, Sparc, Tmem145, Tspan6, Gfap, Pank2, Avp, Sdsl, Or51a7, Tespa1, Maged2, Dppa4, Zcrb1, S100a3, Zbtb49, Ell3, Cldnd2, Arhgap12, Fuz, Mlf1, Hspb8, Itih3,
Slc13a3, Tpcn2, Serp1, Smoc1, Ldlr, Gdf11, Tmprss11f, Rft1, Crppa, Adcy7, Alpk3, Glp1r, Mmp15, Lyrm1, Trim56, Btd, Gtf2a1, Chtf18, Zfp423, Agbl1, Serping1, Or51s1, Adcyap1, Gtpbp10, C2,
Get1, Iqsec1, Parva, Rbp1, Unc13c, Casp8, Or51e1, Cldn4, Nbeal2, Slc16a3, Stat3, P2rx6, Kat5, Msto1, Snx22, Adgrv1, Mki67, Npr1, Rab37, Wbp2nl, Tex11, Creb3l1, Pou4f1, C1ORF228, Sgcg,
Ivd, C16ORF62, Atp13a4, Ino80d, Hepacam2, Mettl21a, Slc23a3, Nenf, Tmem176a, Ttc38, ZNF205, Slc39a12, Gjb6, Eif1b, Nrg4, Slc4a2, Hhat, Ccdc120, Cdh23, Slc4a9, Sp1, Vamp1, Arhgef40, Ccnd3, Prkra
